potassium:chloride symporter activity
Danio rerio, Gene Ontology annotations

Enables the transfer of a solute or solutes from one side of a membrane to the other according to the reaction: K+(out) + Cl-(out) = K+(in) + Cl-(in).

Identifier: GO:0015379
Parent terms: is a potassium ion transmembrane transporter activity; is a chloride:monoatomic cation symporter activity
Child terms with annotated genes: sodium:potassium:chloride symporter activity (5)
Aspect: molecular function
Evidence codes: IBA biological aspect of ancestor; IEA electronic annotation

Genes annotated directly (5):
- slc12a8 (solute carrier family 12 member 8): enables, IBA
- slc12a6 (solute carrier family 12 member 6): enables, IEA
- slc12a5a (solute carrier family 12 member 5a): enables, IEA
- slc12a9 (solute carrier family 12 member 9): enables, IBA
- zgc:153039 (zgc:153039): enables, IBA

Genes annotated directly: enables, IEA; IBA (4):
slc12a4, slc12a5b, slc12a7a, slc12a7b

Further genes annotated to more specific terms (5):
slc12a1, slc12a10.2, slc12a10.3, slc12a2, slc12a3
